Hyperkeratosis
Homo sapiens, Human Phenotype Ontology gene annotations

Hyperkeratosis is a histopathological term defining a thickened stratum corneum and may be present in many different skin conditions, with many possible overlaps. Hyperkeratosis refers to the increased thickness of the stratum corneum, the outer layer of the skin. Hyperkeratosis is subclassified as orthokeratotic or parakeratotic. Orthokeratotic hyperkeratosis refers to the thickening of the keratin layer with preserved keratinocyte maturation, while parakeratotic hyperkeratosis shows retained nuclei as a sign of delayed maturation of keratinocytes.

Identifier: HP:0000962
Synonyms: Epidermal hyperkeratosis
Parent terms: is a Epidermal thickening
Child terms with annotated genes: Gingival hyperkeratosis (1); Generalized hyperkeratosis (7); Hyperkeratosis with erythema (1); Hyperkeratosis over edematous areas (1); Perifollicular hyperkeratosis (2); Linear arrays of macular hyperkeratoses in flexural areas (5); Streaks of hyperkeratosis along each finger onto the palm (1); Follicular hyperkeratosis (32); Plantar hyperkeratosis (125); Subungual hyperkeratosis (8); Subungual hyperkeratotic fragments (1); Palmar hyperkeratosis (124); Orthokeratotic hyperkeratosis (7); Cobblestone-like hyperkeratosis (5); Periorificial hyperkeratosis (3); Hyperparakeratosis (4); Hyperkeratotic papule (17)

Genes with this phenotype in their diseases (148):
- ABCA12 (ATP binding cassette subfamily A member 12): Lamellar ichthyosis (ORPHA:313, very frequent); Harlequin ichthyosis (ORPHA:457, very frequent)
- ADAM10 (ADAM metallopeptidase domain 10): reticulate acropigmentation of Kitamura (OMIM:615537, 1/1)
- AHSG (alpha 2-HS glycoprotein): Alopecia-intellectual disability syndrome (ORPHA:2850, occasional)
- AKT1 (AKT serine/threonine kinase 1): Proteus syndrome (OMIM:176920)
- ALDH3A2 (aldehyde dehydrogenase 3 family member A2): Sjögren-Larsson syndrome (ORPHA:816, very frequent)
- ALOX12B (arachidonate 12-lipoxygenase, 12R type): Lamellar ichthyosis (ORPHA:313, very frequent); autosomal recessive congenital ichthyosis 2 (OMIM:242100)
- ALOXE3 (arachidonate epidermal lipoxygenase 3): Lamellar ichthyosis (ORPHA:313, very frequent); autosomal recessive congenital ichthyosis 2 (OMIM:242100); autosomal recessive congenital ichthyosis 3 (OMIM:606545)
- ANAPC1 (anaphase promoting complex subunit 1): Rothmund-Thomson syndrome type 1 (OMIM:618625, 4/10)
- AP1B1 (adaptor related protein complex 1 subunit beta 1): MEDNIK syndrome (ORPHA:171851, very frequent)
- AP1S1 (adaptor related protein complex 1 subunit sigma 1): MEDNIK syndrome (ORPHA:171851, very frequent)
- ASPRV1 (aspartic peptidase retroviral like 1): ichthyosis, lamellar, autosomal dominant (OMIM:146750); Lamellar ichthyosis (ORPHA:313, very frequent)
- ATL1 (atlastin GTPase 1): Hereditary sensory and autonomic neuropathy type 1 (ORPHA:36386, frequent)
- ATL3 (atlastin GTPase 3): neuropathy, hereditary sensory, type 1F (OMIM:615632); Hereditary sensory and autonomic neuropathy type 1 (ORPHA:36386, frequent)
- ATP2A2 (ATPase sarcoplasmic/endoplasmic reticulum Ca2+ transporting 2): acrokeratosis verruciformis (OMIM:101900, 1/1); Acrokeratosis verruciformis of Hopf (ORPHA:79151, very frequent)
- ATP2C1 (ATPase secretory pathway Ca2+ transporting 1): Hailey-Hailey disease (ORPHA:2841, very frequent)
- BRAF (B-Raf proto-oncogene, serine/threonine kinase): cardiofaciocutaneous syndrome 1 (OMIM:115150, 7/17); Cardiofaciocutaneous syndrome (ORPHA:1340, frequent); LEOPARD syndrome 3 (OMIM:613707, 2/2)
- CARD14 (caspase recruitment domain family member 14): psoriasis 2 (OMIM:602723)
- CAST (calpastatin): peeling skin-leukonuchia-acral punctate keratoses-cheilitis-knuckle pads syndrome (OMIM:616295, 1/1)
- CD28 (CD28 molecule): Classic mycosis fungoides (ORPHA:2584, occasional)
- CDH3 (cadherin 3): Hypotrichosis with juvenile macular degeneration (ORPHA:1573, occasional)
- CDSN (corneodesmosin): Hypotrichosis simplex of the scalp (ORPHA:90368, frequent)
- CERS3 (ceramide synthase 3): autosomal recessive congenital ichthyosis 9 (OMIM:615023, 5/5)
- CLEC7A (C-type lectin domain containing 7A): Chronic mucocutaneous candidiasis (ORPHA:1334, very frequent)
- COG6 (component of oligomeric golgi complex 6): COG6-congenital disorder of glycosylation (OMIM:614576, 3/5)
- COL12A1 (collagen type XII alpha 1 chain): Bethlem muscular dystrophy (ORPHA:610, occasional)
- COL6A1 (collagen type VI alpha 1 chain): Bethlem muscular dystrophy (ORPHA:610, occasional)
- COL6A2 (collagen type VI alpha 2 chain): Bethlem muscular dystrophy (ORPHA:610, occasional)
- COL6A3 (collagen type VI alpha 3 chain): Bethlem muscular dystrophy (ORPHA:610, occasional)
- COL7A1 (collagen type VII alpha 1 chain): Dystrophic epidermolysis bullosa pruriginosa (ORPHA:89843, occasional); pretibial dystrophic epidermolysis bullosa (OMIM:131850)
- CSTA (cystatin A): peeling skin syndrome 4 (OMIM:607936)
- CTLA4 (cytotoxic T-lymphocyte associated protein 4): Classic mycosis fungoides (ORPHA:2584, occasional)
- CYP4F22 (cytochrome P450 family 4 subfamily F member 22): Lamellar ichthyosis (ORPHA:313, very frequent)
- DCLRE1C (DNA cross-link repair 1C): Omenn syndrome (OMIM:603554, 1/1)
- DDB2 (damage specific DNA binding protein 2): Xeroderma pigmentosum (ORPHA:910, frequent)
- DIP2B (DIP2 acetate--CoA ligase B (putative)): intellectual developmental disorder, FRA12A type (OMIM:136630, 1/8)
- DKC1 (dyskerin pseudouridine synthase 1): Cataracts, Hearing Impairment, Nephrotic Syndrome, and Enterocolitis 1 (OMIM:301108, 1/15)
- DNAJC21 (DnaJ heat shock protein family (Hsp40) member C21): bone marrow failure syndrome 3 (OMIM:617052, 1/4)
- DOLK (dolichol kinase): DK1-congenital disorder of glycosylation (OMIM:610768, 1/4)
- DSP (desmoplakin): cardiomyopathy, dilated, with wooly hair, keratoderma, and tooth agenesis (OMIM:615821, 1/1)
- ECM1 (extracellular matrix protein 1): Lipoid proteinosis (ORPHA:530, frequent); lipoid proteinosis (OMIM:247100, 1/10)
- ELMO2 (engulfment and cell motility 2): Ramon syndrome (ORPHA:3019, occasional)
- ELOVL1 (ELOVL fatty acid elongase 1): ichthyotic keratoderma, spasticity, hypomyelination, and dysmorphic facial features (OMIM:618527, 2/2)
- ELOVL4 (ELOVL fatty acid elongase 4): ichthyosis, spastic quadriplegia, and impaired intellectual development (OMIM:614457); spinocerebellar ataxia type 34 (OMIM:133190, 14/19)
- ENPP1 (ectonucleotide pyrophosphatase/phosphodiesterase 1): hypopigmentation-punctate palmoplantar keratoderma syndrome (OMIM:615522)
- ERCC2 (ERCC excision repair 2, TFIIH core complex helicase subunit): trichothiodystrophy 1, photosensitive (OMIM:601675); Xeroderma pigmentosum (ORPHA:910, frequent)
- ERCC3 (ERCC excision repair 3, TFIIH core complex helicase subunit): Xeroderma pigmentosum (ORPHA:910, frequent)
- ERCC4 (ERCC excision repair 4, endonuclease catalytic subunit): Xeroderma pigmentosum (ORPHA:910, frequent)
- ERCC5 (ERCC excision repair 5, endonuclease): Xeroderma pigmentosum (ORPHA:910, frequent)
- ERMARD (ER membrane associated RNA degradation): 6q terminal deletion syndrome (ORPHA:75857, occasional)
- EXPH5 (exophilin 5): epidermolysis bullosa simplex 4, localized or generalized intermediate, autosomal recessive (OMIM:615028, 1/1)
- FERMT1 (FERM domain containing kindlin 1): Kindler epidermolysis bullosa (ORPHA:2908, occasional)
- FLG (filaggrin): Recessive X-linked ichthyosis (ORPHA:461, very frequent)
- FLT4 (fms related receptor tyrosine kinase 4): Milroy disease (ORPHA:79452, frequent)
- GBA1 (glucosylceramidase beta 1): Gaucher disease perinatal lethal (OMIM:608013)
- GJA1 (gap junction protein alpha 1): Erythrokeratodermia variabilis (ORPHA:317, very frequent); autosomal dominant palmoplantar keratoderma and congenital alopecia (OMIM:104100, 2/2); erythrokeratodermia variabilis et progressiva 3 (OMIM:617525, 3/3)
- GJB2 (gap junction protein beta 2): ichthyosis, hystrix-like, with hearing loss (OMIM:602540); Palmoplantar keratoderma-deafness syndrome (ORPHA:2202, very frequent); Keratoderma hereditarium mutilans (ORPHA:494, very frequent); 1 more
- GJB3 (gap junction protein beta 3): Erythrokeratodermia variabilis (ORPHA:317, very frequent)
- GJB4 (gap junction protein beta 4): Erythrokeratodermia variabilis (ORPHA:317, very frequent)
- GLA (galactosidase alpha): Fabry disease (ORPHA:324, very frequent)
- GLS (glutaminase): infantile cataract, skin abnormalities, glutamate excess, and impaired intellectual development (OMIM:618339, 1/1)
- GMPPA (GDP-mannose pyrophosphorylase A): alacrima, achalasia, and impaired intellectual development syndrome (OMIM:615510, 3/11)
- GRHL2 (grainyhead like transcription factor 2): nail and teeth abnormalities-marginal palmoplantar keratoderma-oral hyperpigmentation syndrome (OMIM:616029)
- HDAC6 (histone deacetylase 6): X-linked dominant chondrodysplasia, Chassaing-Lacombe type (ORPHA:163966, occasional)
- HLA-B (major histocompatibility complex, class I, B): Reactive arthritis (ORPHA:29207, very frequent)
- HRAS (HRas proto-oncogene, GTPase): Costello syndrome (ORPHA:3071, very frequent)
- IKBKG (inhibitor of nuclear factor kappa B kinase regulatory subunit gamma): incontinentia pigmenti (OMIM:308300)
- IL17F (interleukin 17F): Chronic mucocutaneous candidiasis (ORPHA:1334, very frequent)
- IL17RA (interleukin 17 receptor A): Chronic mucocutaneous candidiasis (ORPHA:1334, very frequent)
- IL17RC (interleukin 17 receptor C): Chronic mucocutaneous candidiasis (ORPHA:1334, very frequent)
- IL1RN (interleukin 1 receptor antagonist): sterile multifocal osteomyelitis with periostitis and pustulosis (OMIM:612852, 2/2)
- INSR (insulin receptor): Insulin-resistance syndrome type A (ORPHA:2297, very frequent); Donohue syndrome (OMIM:246200); Donohue syndrome (ORPHA:508, very frequent)
- ITGB6 (integrin subunit beta 6): Alopecia-intellectual disability syndrome (ORPHA:2850, occasional)
- JUP (junction plakoglobin): Naxos disease (OMIM:601214, 1/1)
- KDSR (3-ketodihydrosphingosine reductase): Erythrokeratodermia variabilis (ORPHA:317, very frequent); erythrokeratodermia variabilis et progressiva 4 (OMIM:617526, 4/4)
- KITLG (KIT ligand): hyperpigmentation with or without hypopigmentation, familial progressive (OMIM:145250)
- KLK11 (kallikrein related peptidase 11): ichthyosis with erythrokeratoderma (OMIM:620507)
- KRAS (KRas proto-oncogene, GTPase): cardiofaciocutaneous syndrome 1 (OMIM:115150, 7/17); Cardiofaciocutaneous syndrome (ORPHA:1340, frequent)
- KRT1 (keratin 1): Autosomal dominant epidermolytic ichthyosis (ORPHA:312, very frequent); Ichthyosis hystrix of Curth-Macklin (ORPHA:79503, very frequent); Epidermolytic palmoplantar keratoderma (ORPHA:2199, very frequent)
- KRT10 (keratin 10): Autosomal dominant epidermolytic ichthyosis (ORPHA:312, very frequent); epidermolytic hyperkeratosis 2A, autosomal dominant (OMIM:620150, 1/8); Ichthyosis Hystrix Gravior (OMIM:146600, 3/3)
- KRT14 (keratin 14): Autosomal recessive generalized epidermolysis bullosa simplex (ORPHA:89838, frequent); Autosomal dominant generalized epidermolysis bullosa simplex, intermediate form (ORPHA:79399, very frequent)
- KRT16 (keratin 16): Epidermolytic palmoplantar keratoderma (ORPHA:2199, very frequent)
- KRT5 (keratin 5): Dowling-Degos disease (ORPHA:79145, frequent); Autosomal recessive generalized epidermolysis bullosa simplex (ORPHA:89838, frequent); Autosomal dominant generalized epidermolysis bullosa simplex, intermediate form (ORPHA:79399, very frequent)
- KRT74 (keratin 74): Hypotrichosis simplex of the scalp (ORPHA:90368, frequent)
- KRT83 (keratin 83): erythrokeratodermia variabilis et progressiva 5 (OMIM:617756, 4/4)
- KRT9 (keratin 9): Epidermolytic palmoplantar keratoderma (ORPHA:2199, very frequent)
- LIPN (lipase family member N): Lamellar ichthyosis (ORPHA:313, very frequent); autosomal recessive congenital ichthyosis 8 (OMIM:613943, 1/1)
- LMNA (lamin A/C): Atypical Werner syndrome (ORPHA:79474, very frequent); Restrictive dermopathy (ORPHA:1662, very frequent)
- LORICRIN (loricrin cornified envelope precursor protein): loricrin keratoderma (OMIM:604117, 2/2); Keratoderma hereditarium mutilans with ichthyosis (ORPHA:79395, frequent)
- LSS (lanosterol synthase): Alopecia-intellectual disability syndrome (ORPHA:2850, occasional)
- LZTR1 (leucine zipper like post translational regulator 1): Noonan syndrome 10 (OMIM:616564, 4/7); Noonan syndrome 2 (OMIM:605275, 4/7)
- MAD1L1 (mitotic arrest deficient 1 like 1): mosaic variegated aneuploidy syndrome 7 with inflammation and tumor predisposition (OMIM:620189, 1/1)
- MAP2K1 (mitogen-activated protein kinase kinase 1): cardiofaciocutaneous syndrome 1 (OMIM:115150, 7/17); Cardiofaciocutaneous syndrome (ORPHA:1340, frequent); cardiofaciocutaneous syndrome 3 (OMIM:615279, 3/3)
- MAP2K2 (mitogen-activated protein kinase kinase 2): cardiofaciocutaneous syndrome 1 (OMIM:115150, 7/17); Cardiofaciocutaneous syndrome (ORPHA:1340, frequent)
- MBTPS2 (membrane bound transcription factor peptidase, site 2): Olmsted syndrome, X-linked (OMIM:300918); Ichthyosis follicularis-alopecia-photophobia syndrome (ORPHA:2273, frequent); IFAP syndrome 1, with or without BRESHECK syndrome (OMIM:308205, 1/13)
- MDFIC (MyoD family inhibitor domain containing): lymphatic malformation 12 (OMIM:620014, 1/5)
- MPDU1 (mannose-P-dolichol utilization defect 1): MPDU1-congenital disorder of glycosylation (OMIM:609180)
- MT-TS1 (mitochondrially encoded tRNA serine 1 (UCN)): Palmoplantar keratoderma-deafness syndrome (ORPHA:2202, very frequent)
- MVK (mevalonate kinase): Porokeratosis of Mibelli (ORPHA:735, very frequent)
- NAGA (alpha-N-acetylgalactosaminidase): Alpha-N-acetylgalactosaminidase deficiency type 2 (ORPHA:79280, very frequent); alpha-N-acetylgalactosaminidase deficiency type 2 (OMIM:609242); Alpha-N-acetylgalactosaminidase deficiency type 1 (ORPHA:79279, frequent)
- NDC1 (NDC1 transmembrane nucleoporin): neurodevelopmental disorder with achalasia, polyneuropathy, and alacrima (OMIM:621328, 2/2)
- NEU1 (neuraminidase 1): Sialidosis type 1 (ORPHA:812, very frequent)
- NIPAL4 (NIPA like domain containing 4): Lamellar ichthyosis (ORPHA:313, very frequent); autosomal recessive congenital ichthyosis 6 (OMIM:612281, 6/23)
- NSDHL (NAD(P) dependent 3-beta-hydroxysteroid dehydrogenase NSDHL): CHILD syndrome (ORPHA:139, frequent); CHILD syndrome (OMIM:308050, 2/2)
- OSBPL2 (oxysterol binding protein like 2): dyschromatosis, ichthyosis, deafness, and atopic disease (OMIM:621400, 1/1)
- PDGFRB (platelet derived growth factor receptor beta): acroosteolysis-keloid-like lesions-premature aging syndrome (OMIM:601812, 1/4)
- PEPD (peptidase D): Prolidase deficiency (ORPHA:742, very frequent)
- PERP (p53 apoptosis effector related to PMP22): Olmsted syndrome 2 (OMIM:619208, 1/1)
- PIGL (phosphatidylinositol glycan anchor biosynthesis class L): CHIME syndrome (ORPHA:3474, occasional)
- PMVK (phosphomevalonate kinase): Porokeratosis of Mibelli (ORPHA:735, very frequent)
- PNPLA1 (patatin like domain 1, omega-hydroxyceramide transacylase): autosomal recessive congenital ichthyosis 10 (OMIM:615024)
- POFUT1 (protein O-fucosyltransferase 1): Dowling-Degos disease (ORPHA:79145, frequent)
- POGLUT1 (protein O-glucosyltransferase 1): Dowling-Degos disease (ORPHA:79145, frequent)
- POLA1 (DNA polymerase alpha 1, catalytic subunit): X-linked reticulate pigmentary disorder (OMIM:301220)
- PPOX (protoporphyrinogen oxidase): variegate porphyria, childhood-onset (OMIM:620483, 1/1)
- PSENEN (presenilin enhancer, gamma-secretase subunit): Dowling-Degos disease (ORPHA:79145, frequent)
- RAG1 (recombination activating 1): Omenn syndrome (OMIM:603554, 1/1)
- RAG2 (recombination activating 2): Omenn syndrome (OMIM:603554, 1/1)
- RIGI (RNA sensor RIG-I): Singleton-Merten syndrome 2 (OMIM:616298, 1/1)
- RIT1 (Ras like without CAAX 1): Noonan syndrome 8 (OMIM:615355, 1/5)
- RNU4ATAC (RNA, U4atac small nuclear): microcephalic osteodysplastic primordial dwarfism type I (OMIM:210710)
- SDR9C7 (short chain dehydrogenase/reductase family 9C member 7): Lamellar ichthyosis (ORPHA:313, very frequent); ichthyosis, congenital, autosomal recessive 13 (OMIM:617574)
- SERPINB8 (serpin family B member 8): peeling skin syndrome 5 (OMIM:617115)
- SHOC2 (SHOC2 leucine rich repeat scaffold protein): Noonan syndrome-like disorder with loose anagen hair 1 (OMIM:607721, 5/8)
- SOX18 (SRY-box transcription factor 18): hypotrichosis-lymphedema-telangiectasia-renal defect syndrome (OMIM:137940)
- SPINK5 (serine peptidase inhibitor Kazal type 5): Netherton syndrome (OMIM:256500, 4/4); Netherton syndrome (ORPHA:634, very frequent)
- SPTLC1 (serine palmitoyltransferase long chain base subunit 1): Hereditary sensory and autonomic neuropathy type 1 (ORPHA:36386, frequent)
- SPTLC2 (serine palmitoyltransferase long chain base subunit 2): Hereditary sensory and autonomic neuropathy type 1 (ORPHA:36386, frequent)
- SRD5A3 (steroid 5 alpha-reductase 3): SRD5A3-congenital disorder of glycosylation (OMIM:612379)
- ST14 (ST14 transmembrane serine protease matriptase): autosomal recessive congenital ichthyosis 11 (OMIM:602400)
- STS (steroid sulfatase): Syndromic recessive X-linked ichthyosis (ORPHA:281090, very frequent); Recessive X-linked ichthyosis (ORPHA:461, very frequent)
- SULT2B1 (sulfotransferase family 2B member 1): Lamellar ichthyosis (ORPHA:313, very frequent); ichthyosis, congenital, autosomal recessive 14 (OMIM:617571, 6/6)
- TAT (tyrosine aminotransferase): Tyrosinemia type 2 (ORPHA:28378, very frequent)
- TGM1 (transglutaminase 1): Lamellar ichthyosis (ORPHA:313, very frequent)
- TNFRSF1B (TNF receptor superfamily member 1B): Classic mycosis fungoides (ORPHA:2584, occasional)
- TP63 (tumor protein p63): ectrodactyly, ectodermal dysplasia, and cleft lip-palate syndrome 3 (OMIM:604292); EEC syndrome (ORPHA:1896, very frequent)
- TRAF3IP2 (TRAF3 interacting protein 2): Chronic mucocutaneous candidiasis (ORPHA:1334, very frequent)
- TRPS1 (transcriptional repressor GATA binding 1): trichorhinophalangeal syndrome, type III (OMIM:190351, 2/2)
- TYR (tyrosinase): Oculocutaneous albinism type 1A (ORPHA:79431, occasional)
- USB1 (U6 snRNA biogenesis phosphodiesterase 1): poikiloderma with neutropenia (OMIM:604173, 1/3)
- VEGFC (vascular endothelial growth factor C): lymphatic malformation 4 (OMIM:615907, 1/1)
- VIPAS39 (VPS33B interacting protein, apical-basolateral polarity regulator, spe-39 homolog): Arthrogryposis-renal dysfunction-cholestasis syndrome (ORPHA:2697, frequent)
- VPS33B (VPS33B late endosome and lysosome associated): Arthrogryposis-renal dysfunction-cholestasis syndrome (ORPHA:2697, frequent)
- WNT10A (Wnt family member 10A): Schopf-Schulz-Passarge syndrome (OMIM:224750, 1/1)
- WRN (WRN RecQ like helicase): Werner syndrome (ORPHA:902, frequent)
- XPA (XPA, DNA damage recognition and repair factor): Xeroderma pigmentosum (ORPHA:910, frequent)
- XPC (XPC complex subunit, DNA damage recognition and repair factor): Xeroderma pigmentosum (ORPHA:910, frequent)
- ZMPSTE24 (zinc metallopeptidase STE24): Restrictive dermopathy (ORPHA:1662, very frequent); restrictive dermopathy 1 (OMIM:275210)
- ZNF750 (zinc finger protein 750): seborrhea-like dermatitis with psoriasiform elements (OMIM:610227)

Genes in whose patients this phenotype was looked for and not seen (1):
- KRT14 : epidermolysis bullosa simplex 1C, localized (OMIM:131800, 0/33)

Further genes annotated to more specific terms (83):
- AAAS (aladin WD repeat nucleoporin)
- AAGAB (alpha and gamma adaptin binding protein)
- ACD (ACD shelterin complex subunit and telomerase recruitment factor)
- ADAMTS2 (ADAM metallopeptidase with thrombospondin type 1 motif 2)
- AQP5 (aquaporin 5)
- CCDC91 (coiled-coil domain containing 91)
- CFTR (CF transmembrane conductance regulator)
- COL14A1 (collagen type XIV alpha 1 chain)
- COL17A1 (collagen type XVII alpha 1 chain)
- CTC1 (CST telomere replication complex component 1)
- CTSC (cathepsin C)
- DDR2 (discoidin domain receptor tyrosine kinase 2)
- DSC2 (desmocollin 2)
- DSC3 (desmocollin 3)
- DSG1 (desmoglein 1)
- DSG4 (desmoglein 4)
- EPHB4 (EPH receptor B4)
- FGFR2 (fibroblast growth factor receptor 2)
- FIG4 (FIG4 phosphoinositide 5-phosphatase)
- FKBP14 (FKBP prolyl isomerase 14)
- FUCA1 (alpha-L-fucosidase 1)
- GJB6 (gap junction protein beta 6)
- HLA-DRA (major histocompatibility complex, class II, DR alpha)
- HPGD (15-hydroxyprostaglandin dehydrogenase)
- ITGB4 (integrin subunit beta 4)
- KANK2 (KN motif and ankyrin repeat domains 2)
- KDF1 (keratinocyte differentiation factor 1)
- KLHL24 (kelch like family member 24)
- KRT13 (keratin 13)
- KRT17 (keratin 17)
- KRT2 (keratin 2)
- KRT6A (keratin 6A)
- KRT6B (keratin 6B)
- KRT6C (keratin 6C)
- KRT81 (keratin 81)
- KRT86 (keratin 86)
- LAMA3 (laminin subunit alpha 3)
- LAMB3 (laminin subunit beta 3)
- LAMC2 (laminin subunit gamma 2)
- LRP1 (LDL receptor related protein 1)
- MBTPS1 (membrane bound transcription factor peptidase, site 1)
- MCOLN1 (mucolipin TRP cation channel 1)
- MMP1 (matrix metallopeptidase 1)
- MTX2 (metaxin 2)
- NECTIN1 (nectin cell adhesion molecule 1)
- NECTIN4 (nectin cell adhesion molecule 4)
- NHP2 (NHP2 ribonucleoprotein)
- NLRP1 (NLR family pyrin domain containing 1)
- NOP10 (NOP10 ribonucleoprotein)
- NPM1 (nucleophosmin 1)
- PARN (poly(A)-specific ribonuclease)
- PIK3CA (phosphatidylinositol-4,5-bisphosphate 3-kinase catalytic subunit alpha)
- PKP1 (plakophilin 1)
- PLEC (plectin)
- PLOD1 (procollagen-lysine,2-oxoglutarate 5-dioxygenase 1)
- POMP (proteasome maturation protein)
- PORCN (porcupine O-acyltransferase)
- PTEN (phosphatase and tensin homolog)
- RBP4 (retinol binding protein 4)
- RECQL4 (RecQ like helicase 4)
- RHBDF2 (rhomboid 5 homolog 2)
- RSPO1 (R-spondin 1)
- RTEL1 (regulator of telomere elongation helicase 1)
- SASH1 (SAM and SH3 domain containing 1)
- SAT1 (spermidine/spermine N1-acetyltransferase 1)
- SERPINB7 (serpin family B member 7)
- SLC27A4 (solute carrier family 27 member 4)
- SLCO2A1 (solute carrier organic anion transporter family member 2A1)
- SLURP1 (secreted LY6/PLAUR domain containing 1)
- SMARCAD1 (SNF2 related chromatin remodeling ATPase with DExD box 1)
- SNAP29 (synaptosome associated protein 29)
- SREBF1 (sterol regulatory element binding transcription factor 1)
- TARS1 (threonyl-tRNA synthetase 1)
- TERC (telomerase RNA component)
- TERT (telomerase reverse transcriptase)
- TINF2 (TERF1 interacting nuclear factor 2)
- TRAPPC11 (trafficking protein particle complex subunit 11)
- TRIP4 (thyroid hormone receptor interactor 4)
- TRPM4 (transient receptor potential cation channel subfamily M member 4)
- TRPV3 (transient receptor potential cation channel subfamily V member 3)
- TYMS (thymidylate synthetase)
- WRAP53 (WD repeat containing antisense to TP53)
- ZC4H2 (zinc finger C4H2-type containing)
